Phenotype: Gastroschisis
Species: Homo sapiens
Database: Human Phenotype Ontology gene annotations
Description: A type of congenital ventral incomplete closure of the abdominal wall in which the intestines and sometimes other organs extend freely into the amniotic fluid space through a small opening in the abdomen, usually to the right of the umbilicus.
Identifier: HP:0001543
Parent terms: is a Abdominal wall defect

Genes with this phenotype in their diseases (3):
- DHCR7 (7-dehydrocholesterol reductase): Smith-Lemli-Opitz syndrome (ORPHA:818, occasional)
- SF3B4 (splicing factor 3b subunit 4): Nager acrofacial dysostosis (OMIM:154400)
- WNT3 (Wnt family member 3): tetraamelia syndrome 1 (OMIM:273395, 1/3)
